# schizophrenia 17

Organism: Homo sapiens
Source: Rat Genome Database disease ontology annotations
Evidence codes: IAGP association of genotype and phenotype

A schizophrenia that has material basis in a mutation of NRXN1 on chromosome 2p16.3.

Genes annotated directly (1):
- NRXN1 (neurexin 1): IAGP from ClinVar; IAGP from OMIM

Identifier: DOID:9009160
Synonyms: SCHIZOPHRENIA SUSCEPTIBILITY LOCUS, CHROMOSOME 2p16-RELATED; SCZD17
Parent terms: is a schizophrenia
